# Luo-Agrawal neurodevelopmental syndrome

Organism: Homo sapiens
Source: Alliance of Genome Resources disease annotations
Evidence codes: IAGP association of genotype and phenotype

A syndrome characterized by neurodevelopmental delay, hypotonia, dysmorphic features, and growth restriction with or without structural brain abnormalities that has material basis in homozygous mutation in the WSB2 gene on chromosome 12q24.

Associated genes (1):
- WSB2 (WD repeat and SOCS box containing 2): implicated, IAGP

Identifier: DOID:0070700
Synonyms: WSB2-RELATED DISORDER
Parent terms: is a autosomal recessive disease; is a syndrome
